GO term: coenzyme A metabolic process
Species: Xenopus tropicalis
Database: Gene Ontology annotations
Description: The chemical reactions and pathways involving coenzyme A, 3'-phosphoadenosine-(5')diphospho(4')pantatheine, an acyl carrier in many acylation and acyl-transfer reactions in which the intermediate is a thiol ester.
Identifier: GO:0015936
Synonyms: CoA metabolism; coenzyme A metabolism
Parent terms: is a nucleoside phosphate metabolic process; is a sulfur compound metabolic process; is a purine-containing compound metabolic process
Child terms with annotated genes: coenzyme A biosynthetic process (8); coenzyme A catabolic process (2)
Aspect: biological process
Evidence codes: IEA electronic annotation

Genes annotated directly (1):
- hmgcr (3-hydroxy-3-methylglutaryl-CoA reductase): acts upstream of or within, IEA

Further genes annotated to more specific terms (10):
coasy dcakd mpp2 nudt8 pank1 pank2 pank3 pank4 ppcdc ppcs
